Kinome_824
Homo sapiens, DSigDB

Evidence: kinase inhibitor profiling, Roche panel

Targets (4):
- GSK3B (glycogen synthase kinase 3 beta): Ki 12.5893 nM
- ROCK2 (Rho associated coiled-coil containing protein kinase 2): Ki 12.5893 nM
- CLK4 (CDC like kinase 4): Ki 7.94328 nM
- CDC7 (cell division cycle 7): Ki 1.58489 nM
